Curated gene-disease associations, DisGeNET
Organism: Homo sapiens

Dyskinesia, Familial, with Facial Myokymia: ADCY5
Dyskinesias, Paroxysmal: NKX2-1, CACNA2D2
Dyslalia: GRIN2A, TTPA, MFSD2A
Dyslexia: DNAAF4
Dysmenorrhea: AVP, OXT
Dysmorphic facies: TTC37, SOX4, GLIS3
Dysmorphic features: TRAPPC6A, PCGF2
Dysosteosclerosis: SLC29A3, SCN9A
Dysostoses: ACTB
Dysphasia: L1CAM, PLAT
Dysplastic gangliocytoma of cerebellum (Lhermitte-Duclos): PTEN
Dyspnea: NPPB
Dyssegmental dysplasia: HSPG2
Dyssocial Behavior: MAOA
Dyssomnias: RAI1
Dysspondyloenchondromatosis: COL2A1
Dystonia 3, Torsion, X-Linked: TAF1
Dystonia 6, torsion (disorder): THAP1
Dystonia, Dopa-Responsive, due to Sepiapterin Reductase Deficiency: SPR
Dystransthyretinemic Euthyroidal Hyperthyroxinemia: TTR
Dystrophia myotonica 2: CNBP, DMPK, NKX2-5
Dystrophia unguium: KRT6C
EBV-Related Malignant Neoplasm: CD70
ECTODERMAL DYSPLASIA 10A, HYPOHIDROTIC/HAIR/NAIL TYPE, AUTOSOMAL DOMINANT: EDAR
ECTODERMAL DYSPLASIA 10B, HYPOHIDROTIC/HAIR/TOOTH TYPE, AUTOSOMAL RECESSIVE: EDAR
ECTODERMAL DYSPLASIA 11A, HYPOHIDROTIC/HAIR/TOOTH TYPE, AUTOSOMAL DOMINANT: EDARADD
ECTODERMAL DYSPLASIA 11B, HYPOHIDROTIC/HAIR/TOOTH TYPE, AUTOSOMAL RECESSIVE: EDARADD
ECTODERMAL DYSPLASIA 12, HYPOHIDROTIC/HAIR/TOOTH/NAIL TYPE: KDF1
ECTODERMAL DYSPLASIA 13, HAIR/TOOTH TYPE: KREMEN1
ECTODERMAL DYSPLASIA 14, HAIR/TOOTH TYPE WITH OR WITHOUT HYPOHIDROSIS: TSPEAR
ECTODERMAL DYSPLASIA 7, HAIR/NAIL TYPE: KRT74
ECTODERMAL DYSPLASIA 9, HAIR/NAIL TYPE: HOXC13
ECTODERMAL DYSPLASIA-SYNDACTYLY SYNDROME 1: NECTIN4
ECTOPIA LENTIS 1, ISOLATED, AUTOSOMAL DOMINANT: FBN1
ECTOPIA LENTIS 2, ISOLATED, AUTOSOMAL RECESSIVE: ADAMTSL4
ECTRODACTYLY, ECTODERMAL DYSPLASIA, AND CLEFT LIP/PALATE SYNDROME 1: TP63
ECTRODACTYLY, ECTODERMAL DYSPLASIA, AND CLEFT LIP/PALATE SYNDROME 3: TP63
EDICT syndrome: MIR184
EEG with burst suppression: NSF
EFAVIRENZ, POOR METABOLISM OF: CYP2B6
